# phosphatidylserine floppase activity

Organism: Gallus gallus
Source: Gene Ontology annotations
Aspect: molecular function
Evidence codes: IBA biological aspect of ancestor; IEA electronic annotation

Catalysis of the movement of phosphatidylserine from the cytosolic to the exoplasmic leaflet of a membrane, using energy from the hydrolysis of ATP.

Genes annotated directly (2):
- ABCA1 (ATP binding cassette subfamily A member 1): enables, IBA; IEA
- ABCA7 (ATP binding cassette subfamily A member 7): enables, IBA

Identifier: GO:0090556
Synonyms: phosphatidylserine floppase activity (cytosolic to exoplasmic leaflet)
Parent terms: is a floppase activity
